# mRNA 5'-UTR binding

Organism: Caenorhabditis elegans
Source: Gene Ontology annotations
Aspect: molecular function
Evidence codes: IDA direct assay

Binding to an mRNA molecule at its 5' untranslated region.

Genes annotated directly (2):
- eif-3.G (Eukaryotic translation initiation factor 3 subunit G): enables, IDA PMID:34323215
- gld-1 (Female germline-specific tumor suppressor gld-1): enables, IDA (has input gna-2) PMID:15105376; IDA PMID:22152485

Identifier: GO:0048027
Synonyms: mRNA 5' UTR binding
Parent terms: is a mRNA binding
